MOCOS (Homo sapiens): relations recorded in curated interaction databases

MOCOS interacts with AGPAT1 (HPRD) [PMID 15174051]; AHCY (IntAct) [PMID 28877994]; APOA1 (IntAct/BioGRID/HPRD) [PMID 15174051]; APOC1 (HPRD) [PMID 15174051]; APOC3 (HPRD) [PMID 15174051]; ARL8A (IntAct/BioGRID) [PMID 32296183, 33961781]; C1QA (HPRD) [PMID 15174051]; C1QC (HPRD) [PMID 15174051]; CDPF1 (BioGRID) [PMID 33961781]; CHIA (IntAct/BioGRID) [PMID 26186194, 28514442, 33961781]; CLU (HPRD) [PMID 15174051]; CNMD (HPRD) [PMID 15174051]; CNTROB (IntAct/BioGRID) [PMID 26496610]; CP (HPRD) [PMID 15174051]; CRTAC1 (IntAct/BioGRID) [PMID 28514442, 33961781]; CTSL (HPRD) [PMID 15174051]; CTTN (IntAct) [PMID 28877994]; DNAJC7 (IntAct/BioGRID) [PMID 28514442, 33961781]; DNTT (HPRD) [PMID 15174051]; DOCK5 (IntAct/BioGRID) [PMID 28514442, 33961781]; FAM83C (HPRD) [PMID 15174051]; FGA (HPRD) [PMID 15174051]; FN1 (HPRD) [PMID 15174051]; GCH1 (BioGRID) [PMID 33961781]; HDAC7 (IntAct/BioGRID) [PMID 26186194, 28514442, 33961781].
MOCOS interacts with HNF4A (BIND) [PMID 14988562]; HNRNPL (BioGRID) [PMID 28611215]; HSD17B8 (IntAct/BioGRID) [PMID 26186194, 28514442, 33961781]; IFIT1B (IntAct/BioGRID) [PMID 28514442, 33961781]; IGKC (HPRD) [PMID 15174051]; IQCF1 (IntAct/BioGRID) [PMID 28514442]; IRF3 (IntAct/BioGRID) [PMID 28514442, 33961781, 35831314]; KLK11 (IntAct/BioGRID) [PMID 26186194, 28514442]; KRT1 (HPRD) [PMID 15174051]; KRT16 (HPRD) [PMID 15174051]; KRT9 (HPRD) [PMID 15174051]; MACF1 (HPRD) [PMID 15174051]; MRPL50 (IntAct/BioGRID) [PMID 26496610]; NAPA (IntAct) [PMID 28877994]; NAPG (IntAct) [PMID 28877994]; NLRP1 (HPRD) [PMID 15174051]; NUDCD1 (IntAct) [PMID 29021621]; OC90 (BioGRID) [PMID 33961781]; PARVA (IntAct/BioGRID) [PMID 21516116, 25416956, 26186194, 28514442, 33961781]; PDE4B (HPRD) [PMID 15174051]; PHGDH (IntAct) [PMID 28877994]; PLAU (IntAct/BioGRID) [PMID 26186194, 28514442, 33961781]; PLEKHA7 (IntAct) [PMID 28877994]; POLR3G (HPRD) [PMID 15174051]; PPP4R1L (BioGRID) [PMID 33961781].
MOCOS interacts with PRKN (BioGRID) [PMID 35509820]; PSAT1 (BioGRID) [PMID 26344197]; PTGES3 (BioGRID) [PMID 33961781]; PTPN5 (HPRD) [PMID 15174051]; QDPR (HPRD) [PMID 15174051]; RAB27A (BioGRID) [PMID 33961781]; RAB3A (IntAct/BioGRID) [PMID 26186194, 28514442]; RABEPK (HPRD) [PMID 15174051]; RAP2A (BioGRID) [PMID 33961781]; RGS20 (IntAct/BioGRID) [PMID 28514442, 33961781]; RIMKLA (IntAct/BioGRID) [PMID 26186194, 28514442, 33961781]; RPN1 (IntAct) [PMID 28877994]; RPRD1B (IntAct) [PMID 28877994]; RPSA (IntAct) [PMID 28877994]; RRBP1 (IntAct) [PMID 28877994]; RSPRY1 (IntAct) [PMID 28877994]; SAFB (IntAct) [PMID 28877994]; SAFB2 (HPRD) [PMID 15174051]; SDC4 (IntAct) [PMID 28877994]; SEC13 (IntAct) [PMID 28877994]; SEC23A (IntAct) [PMID 28877994]; SEC23B (IntAct) [PMID 28877994]; SEC24C (IntAct) [PMID 28877994]; SEH1L (IntAct) [PMID 28877994]; SEMA7A (IntAct) [PMID 28877994].
MOCOS interacts with SEPHS1 (IntAct) [PMID 28877994]; SEPTIN2 (IntAct) [PMID 28877994]; SEPTIN7 (IntAct) [PMID 28877994]; SEPTIN8 (BioGRID) [PMID 26344197]; SERPINH1 (IntAct) [PMID 28877994]; SERTAD3 (HPRD) [PMID 15174051]; SET (IntAct) [PMID 28877994]; SETD1A (IntAct) [PMID 28877994]; SETX (HPRD) [PMID 15174051]; SF1 (IntAct) [PMID 28877994]; SFPQ (IntAct) [PMID 28877994]; SGF29 (IntAct) [PMID 28877994]; SGTA (IntAct) [PMID 28877994]; SH3GL1 (IntAct) [PMID 28877994]; SH3KBP1 (IntAct) [PMID 28877994]; SHKBP1 (IntAct) [PMID 28877994]; SIPA1L3 (IntAct) [PMID 28877994]; SLBP (IntAct) [PMID 28877994]; SMN1 (IntAct) [PMID 28877994]; SMN2 (IntAct) [PMID 28877994]; SMTN (IntAct) [PMID 28877994]; SNRNP70 (IntAct) [PMID 28877994]; SNW1 (IntAct) [PMID 28877994]; SNX9 (IntAct) [PMID 28877994]; SORBS1 (IntAct) [PMID 28877994].
MOCOS interacts with SORBS2 (IntAct) [PMID 28877994]; SPINT1 (IntAct) [PMID 28877994]; SPTAN1 (IntAct) [PMID 28877994]; SPTBN1 (IntAct) [PMID 28877994]; SQSTM1 (IntAct) [PMID 28877994]; SRC (IntAct) [PMID 28877994]; SRRM2 (IntAct) [PMID 28877994]; SRRT (IntAct) [PMID 28877994]; SSR1 (IntAct) [PMID 28877994]; STOML2 (IntAct) [PMID 28877994]; STON2 (IntAct) [PMID 28877994]; TANC2 (BioGRID) [PMID 33961781]; TKT (IntAct/BioGRID) [PMID 28514442]; TNS3 (HPRD) [PMID 15174051]; TREH (HPRD) [PMID 15174051]; TSHR (IntAct/BioGRID) [PMID 26186194, 28514442, 33961781]; TTR (HPRD) [PMID 15174051]; TULP2 (IntAct/BioGRID) [PMID 28514442, 33961781]; TXNDC2 (HPRD) [PMID 15174051]; VIRMA (BioGRID) [PMID 29507755]; WDR53 (BioGRID) [PMID 33961781]; XPO1 (BioGRID) [PMID 26673895]; ZBTB33 (HPRD) [PMID 15174051].